hexose transmembrane transporter activity
Homo sapiens, Gene Ontology annotations

Enables the transfer of a hexose sugar, a monosaccharide with 6 carbon atoms, from one side of a membrane to the other.

Identifier: GO:0015149
Parent terms: is a monosaccharide transmembrane transporter activity
Child terms with annotated genes: fructose transmembrane transporter activity (8); galactose transmembrane transporter activity (4); hexose uniporter activity (1); hexose:proton symporter activity (2); fucose transmembrane transporter activity (3); mannose transmembrane transporter activity (1); D-glucose transmembrane transporter activity (23)
Aspect: molecular function
Evidence codes: IDA direct assay; IEA electronic annotation; IMP mutant phenotype; TAS traceable author statement

Genes annotated directly (3):
- SLC5A9 (solute carrier family 5 member 9): enables, IEA
- SLC2A2 (solute carrier family 2 member 2): enables, TAS
- SLC45A1 (solute carrier family 45 member 1): enables, IMP PMID:28434495; IDA (part of transmembrane transport from lysosomal lumen to cytosol; occurs in lysosomal membrane) PMID:41576950

Further genes annotated to more specific terms (21):
SLC2A12, SLC2A6, SLC2A9, SLC45A2, SLC2A1, SLC2A3, SLC5A1, SLC2A14, SLC5A3, SLC60A2, SLC5A2, SLC2A5, SLC2A8, SLC5A11, SLC2A7, A0ABB0MV19, SLC2A4, SLC2A11, PPBP, SLC2A10, SLC5A10
